demethylation
Homo sapiens, Harmonizome dataset GeneRIF Biological Term Annotations

The process of removing one or more methyl groups from a molecule. (Gene Ontology, GO_0070988)

Set type: biological term
Association: gene-biological term associations from literature-supported statements describing functions of genes
Measurement: association by literature curation

Genes (170):
CCND2, HES1, DNMT3B, POU5F1, VDR, MIR34B, MIR17HG, MAGEA1, BIRC5, FOXA1, WIF1, TNFSF11, SERPINB5, CSAG2, SOX2, ESR1, KDM4A, NR1H3, MYCN, ALKBH5, CDKN2A, BCL2, HR, RASSF1, HMGB1,
RCOR1, TOX, UTY, DOT1L, HDAC1, HOXB4, PRMT5, AICDA, BRD7, MS4A2, CD40LG, KDM3A, IL6, TP73, CDKN1A, PTP4A3, PTPA, KDM5A, ERCC5, RUBCNL, CDH3, SOCS1, EHMT2, GP6, VAV1,
KDM6A, TERT, PDCD1, MIR126, PROM1, MIR148B, TARID, ACVRL1, MGMT, SFRP1, KDM5B, PDHA2, SPI1, CD70, MAGEB2, TET1, CRHR2, CCND1, MTAP, MIR152, GADD45A, RARB, MLH1, HOXA1, CYP19A1,
CTCFL, APC, BRAF, TLR3, CDK2, PLCD1, MTHFR, DNMT1, CYP2B6, KAT7, MAPT, H19, CDKN2B, SET, PTGS2, PGK2, SRCAP, RAPGEF1, NANOG, ING1, CDX1, RHOA, H1-4, PADI4, PTPN6,
MIR29A, KLF10, MT-ND2, TDG, SETDB1, MIR9-3, IFNG, NOS2, ERCC4, IFITM3, STAT3, TNF, EZH2, FKBP5, CRABP2, SFRP2, FOXP3, FCER1G, DACT1, TCF21, KDM6B, RNF4, MET, STAT6, MAGEA3,
GRM1, MAP2, SBSN, IGF2, KDM2A, IKZF1, PRF1, IDO1, MUC2, KIR2DL4, SNCG, MIR140, KDM1A, TGFB1, AR, SPARC, MIR128-1, FMR1, ALKBH4, MIR29B1, TP53, CD8A, TET2, KDM4C, ALOX15,
LEP, FAS, HIF1A, STAT5A, FTO, CITED4, RASGRF1, HLA-G, INS, SLC22A4, MBD3, C1GALT1C1, EPAS1, TET3, MIR193A, KEAP1, MIR29C, VEGFC, EPHX2, CASR
